Organism: Rattus norvegicus
Source: Rat Genome Database disease ontology annotations
Evidence codes: ISO sequence orthology

Genes annotated directly (5):
- Mutyh (mutY DNA glycosylase): ISO from CTD; ISO from OMIM; ISO from ClinVar PMID:10612827; 3 more
- Stk11 (serine/threonine kinase 11): ISO from ClinVar PMID:25741868
- Atm (ATM serine/threonine kinase): ISO from ClinVar PMID:10397742
- Rabl3 (RAB, member of RAS oncogene family-like 3): ISO from ClinVar
- Vdr (vitamin D receptor): ISO from ClinVar PMID:15308610

Disease: familial adenomatous polyposis 2
A familial adenomatous polyposis that has material basis in homozygous or compound heterozygous mutation in the MUTYH gene on chromosome 1p34.
Identifier: DOID:0080410
Synonyms: Colorectal Adenomatous Polyposis, Autosomal Recessive; FAP2; multiple colorectal adenomas, autosomal recessive; mutyh-associated polyposis; MUTYH-related attenuated familial adenomatous polyposis; MUTYH-related attenuated familial polyposis coli
Parent terms: is a familial adenomatous polyposis; is a autosomal recessive disease
